# embryonic somatic muscle

Organism: Drosophila melanogaster
Source: Alliance of Genome Resources curated wild-type expression

Somatic muscle of the embryo, found prior to the fully-formed larval muscle pattern visible at stage 17. At stage 12, myoblasts of the somatic musculature are found in the superficial layer of the mesoderm, these differentiate and fuse to form muscle fibers by the end of stage 13. Between stages 13 and 17, the muscle fibers insert at apodemes formed by the epidermis and stretch during dorsal closure and head involution.

Genes expressed here (2):
- mbl (muscleblind): (embryonic stage, immunohistochemistry) PMID:23118342
- mir-1 (mir-1 stem loop): (embryonic stage 13, RNA in situ) PMID:16166373

Further genes annotated to more specific terms (36):
app, betaTub60D, Cf2, CG2121, dlg1, emb, Ephrin, eve, Fmr1, galectin, Gdh, Him, hoip, how, Ilk, jeb, jhamt, LanB1, lola, Marf, Mef2, Mes2, Mhc, mib2, Ndg,
org-1, Rnp4F, slou, spg, spict, Spp, svp, tin, Tm2, Trap1, Vrp1

Identifier: FBbt:00059033
Parent terms: is a somatic muscle; part of somatic muscle primordium
Child terms with annotated genes: embryonic somatic muscle cell (36)
